MEA1
Homo sapiens, miEAA, miRTarBase mature

microRNAs (3):
hsa-miR-218-5p hsa-miR-324-5p hsa-miR-222-3p
